Organism: Escherichia coli K-12
Source: Gene Ontology annotations
Aspect: molecular function
Evidence codes: IEA electronic annotation

Genes annotated directly (3):
- glgP: enables, IEA
- deoA: enables, IEA
- malP: enables, IEA

Further genes annotated to more specific terms (1):
ycjM

GO term: 1,4-alpha-oligoglucan phosphorylase activity
Catalysis of the reaction: 1,4-alpha-D-glucosyl(n) + phosphate = 1,4-alpha-D-glucosyl(n-1) + alpha-D-glucose 1-phosphate.
Identifier: GO:0004645
Parent terms: is a hexosyltransferase activity
Child terms with annotated genes: glycogen phosphorylase activity (2); maltodextrin phosphorylase activity (1); glucosylglycerate phosphorylase activity (1)
